Organism: Drosophila melanogaster
Source: FlyEnrichr library GO Biological Process GeneRIF
Set type: genes linked to the term through PubMed papers that mention both

Genes (11):
- aPKC (atypical protein kinase C)
- crb (crumbs)
- CycG (Cyclin G)
- l(2)gl (lethal (2) giant larvae)
- park (parkin)
- Pdp1 (PAR-domain protein 1)
- Pink1 (PTEN-induced putative kinase 1)
- Sik3 (Salt-inducible kinase 3)
- Sirt2 (Sirtuin 2)
- Synd (Syndapin)
- Vps16A (Vacuolar protein sorting 16A)

Gene list: lipid phosphorylation (GO:0046834)
